# uridine kinase activity (GO:0004849)

Organism: Homo sapiens
Source: miEAA, GO Annotations indirect mature

microRNAs (118):
hsa-miR-608, hsa-miR-3611, hsa-miR-130b-3p, hsa-miR-218-5p, hsa-miR-331-3p, hsa-miR-93-5p, hsa-miR-4703-3p, hsa-miR-3129-5p, hsa-miR-3916, hsa-miR-4710, hsa-miR-519b-3p, hsa-miR-648, hsa-miR-484, hsa-miR-222-5p, hsa-miR-16-5p, hsa-miR-527, hsa-miR-6802-5p, hsa-miR-32-5p, hsa-miR-494-3p, hsa-miR-192-5p, hsa-miR-342-5p, hsa-miR-6165, hsa-miR-219b-3p, hsa-miR-302c-3p, hsa-miR-10a-5p,
hsa-miR-122b-5p, hsa-miR-3195, hsa-miR-143-3p, hsa-miR-520a-3p, hsa-miR-3927-3p, hsa-miR-512-3p, hsa-miR-4708-5p, hsa-miR-18b-3p, hsa-miR-520b-3p, hsa-miR-646, hsa-miR-372-3p, hsa-miR-26b-5p, hsa-miR-6768-3p, hsa-miR-4433b-3p, hsa-miR-6828-5p, hsa-miR-6852-5p, hsa-miR-10b-5p, hsa-miR-92b-3p, hsa-miR-3125, hsa-miR-3177-5p, hsa-miR-6835-3p, hsa-miR-20a-5p, hsa-miR-140-3p, hsa-miR-6804-5p, hsa-miR-3171,
hsa-miR-6831-5p, hsa-miR-7852-3p, hsa-miR-199a-3p, hsa-miR-6747-5p, hsa-miR-4712-3p, hsa-miR-4725-5p, hsa-miR-520e-3p, hsa-miR-4722-5p, hsa-miR-367-3p, hsa-miR-519d-3p, hsa-miR-548aw, hsa-miR-6812-5p, hsa-miR-4484, hsa-miR-17-5p, hsa-miR-944, hsa-miR-4770, hsa-miR-5092, hsa-miR-6815-5p, hsa-miR-4533, hsa-miR-92a-3p, hsa-miR-548an, hsa-miR-4664-5p, hsa-let-7b-5p, hsa-miR-101-5p, hsa-miR-4422,
hsa-miR-4651, hsa-miR-4691-3p, hsa-miR-5681b, hsa-miR-6088, hsa-miR-6865-5p, hsa-miR-363-3p, hsa-miR-4755-3p, hsa-miR-326, hsa-miR-3157-3p, hsa-miR-373-3p, hsa-miR-302b-3p, hsa-miR-302a-3p, hsa-miR-936, hsa-miR-519c-3p, hsa-miR-7155-5p, hsa-miR-4779, hsa-miR-106b-5p, hsa-miR-302d-3p, hsa-miR-361-5p, hsa-miR-520c-3p, hsa-miR-590-3p, hsa-miR-8060, hsa-miR-199b-3p, hsa-miR-3154, hsa-miR-25-3p,
hsa-miR-518a-5p, hsa-miR-142-3p, hsa-miR-20b-5p, hsa-miR-1289, hsa-miR-874-3p, hsa-miR-519a-3p, hsa-miR-6859-5p, hsa-miR-24-3p, hsa-miR-520d-3p, hsa-miR-6737-5p, hsa-miR-302e, hsa-miR-34a-5p, hsa-miR-1252-5p, hsa-miR-4292, hsa-miR-6819-5p, hsa-miR-374b-5p, hsa-miR-215-5p, hsa-miR-6791-5p
